# increased arginine import

Organism: Schizosaccharomyces pombe
Source: PomBase single-locus phenotype annotations

A cellular process phenotype observed in the vegetative growth phase of the life cycle in which the import of arginine into the cell occurs to a greater extent than normal.

Genes whose perturbation gives this phenotype (2):
- cpp1 (protein farnesyltransferase beta subunit Cpp1): cpp1delta (deletion, Substance quantification) PMID:10617635
- isp7 (2-oxoglutarate-Fe(2+) oxygenase superfamily protein): isp7delta (deletion, Substance quantification) PMID:24344203

Identifier: FYPO:0003170
Synonyms: increased arginine import during vegetative growth; increased arginine import into cell; increased L-arginine import; increased L-arginine import across plasma membrane; increased L-arginine uptake
Parent terms: is a abnormal arginine import; is a increased amino acid import during vegetative growth
